DisGeNET
Organism: Homo sapiens
Source: Enrichr
Each entry lists genes associated with a disease.

## Corneal infection
Genes: IL17A, IL1A, IL1B, IFNG, SDC1, CD14, S100A8, SIGIRR

## Cornela disease
Genes: CREBBP, RAB23, EP300, DNAI1, MEGF8, PITX2

## Cornelia de Lange Syndrome 3
Genes: BRD4, RAD21, NIPBL, SMC1A, SMC3

## Coronary artery atheroma
Genes: APOA1, CNR1, SERPINE1, ITGB3, AGTR1, SERPINH1, PRH2, PRH1

## Corticospinal tract hypoplasia
Genes: RAI1, DEAF1, FLII, IQSEC2, L1CAM

## Cortisone reductase deficiency
Genes: H6PD, KCNJ5, POMC, RNU1-1, HSD11B1

## Coumarin Resistance
Genes: ABCB1, CYP2C9, F9, CYP2A6, VKORC1, TBC1D9

## Cowpox
Genes: NXF1, SEC14L2, USO1, TNF, CXCL1

## Coxiella burnetii Infection
Genes: HMGCR, LSS, TNF, DHCR24, FLOT1, LDLR

## Cranial asymmetry
Genes: COL1A1, NRAS, PEX19, SPECC1L, HRAS, KRAS, FGFR2

## Cranial hyperostosis
Genes: CA2, GJA1, TNFRSF11A, PIK3CA, TNFSF11, LRP5, SOST, TNFRSF11B

## Cranial nerve abnormality
Genes: EGR2, PRRX1, MPZ, NOD2, OTX2, FGF3, OSMR, SLC29A3

## Cranioectodermal Dysplasia
Genes: IFT43, TGFB1, DPH1, IFT52, WDR19, TULP4, IFT122, WDR35

## Craniofacial Dysostosis
Genes: TKTL1, TK1, BGN, TK2, FGFR3, FGFR2

## Craniofacial asymmetry
Genes: LETM1, CPLX1, CTBP1, ENPP1, NSD2, ESR1, FGFRL1

## Craniofacial disproportion
Genes: LMNA, COL1A1, IGF2, H19, ZMPSTE24

## Craniofacial dysostosis type 1
Genes: TGM2, TKTL1, TK1, BGN, ERF, TK2, FGFR3, FGFR2

## Creatine deficiency, X-linked
Genes: SLC6A8, BCAP31, DLG3, GATM, POU3F3, ABCG2

## Cri-du-Chat Syndrome
Genes: IL33R, DNAH5, SEMA5A, TERT, CTNND2

## Crisponi syndrome
Genes: CNTFR, CRLF1, KLHL7, CLCF1, LIFR

## Critical illness myopathy
Genes: PRKAA2, SLC2A4, SAA1, PRKAB1, PRKAA1

## Crumpled long bones
Genes: COL1A2, COL1A1, CRTAP, P4HB, SEC24D

## Cryptogenic Infantile Spasms
Genes: POMC, ARX, HSD17B4, CRH, TSC2, TSC1, UPB1

## Cryptogenic sexual precocity
Genes: ZBTB7A, CREBRF, MKRN3, GNAS, TGFA

## Cryptophthalmos
Genes: GRIP1, FRAS1, MFRP, TWIST2, TMEM98, PRSS56, FREM2

## Cryptophthalmos syndrome
Genes: GRIP1, FRAS1, TBC1D20, RAB18, FREM1, FREM2, FREM3

## Curvature of the little toe
Genes: WWOX, ALG3, DLEC1, KCNJ2, RNF6, TGFBR2

## Curvilinear intracellular accumulation of autofluorescent lipopigment storage material
Genes: CLN5, CLN3, TPP1, CLN8, CLN6

## Cutaneous Candidiasis
Genes: APCS, CXCL10, TLR2, TRAF3IP2, SH2D1A, ELK3, LRRCC1, TLR3

## Cutaneous Follicular Lymphoma
Genes: AICDA, BCL6, STMN1, BCL2, MNDA

## Cutaneous anergy
Genes: RFX5, RFXAP, EPG5, RFXANK, JAK3, CIITA

## Cutis laxa, x-linked
Genes: POMC, DNAH8, HSPA5, LOX, ATP7A, FBN2

## Cyanotic congenital heart disease
Genes: RN7SL263P, SELP, ALDH2, ITGB3, TRAP

## Cyclical vomiting syndrome (disorder)
Genes: RYR2, MMP3, TIMP3, OPRM1, MMP9

## Cystadenocarcinoma
Genes: NTRK3, MUC2, ERBB2, PADI4, MUC5AC, ETV6, TP53

## Cystadenofibroma
Genes: CDKN1B, PIK3CA, CKS1BP7, CKS1B, MET, ARID1A, CIB1, SKP2

## Cystinuria type 1
Genes: SLC7A7, SLC7A9, SLC3A1, SLC3A2, SLC1A5

## Cytokine release syndrome
Genes: CRP, IL6, CD19, IFNG, TWIST1, CARTPT

## Cytomegalovirus Retinitis
Genes: IFNL3, CSF3, IL10, TGFB2, DOCK8, IL10RA, PRF1, TNF

## Cytomegalovirus encephalitis
Genes: CXCL10, ZNF175, CSF2, GADL1, CCL2, LAMC2, AZIN2

